Set: TG(16:1(9Z)/20:3(5Z,8Z,11Z)/20:4(8Z,11Z,14Z,17Z))
Species: Homo sapiens
Database: Harmonizome dataset HMDB Metabolites of Enzymes
Link: http://www.hmdb.ca/metabolites/HMDB48694
Set type: metabolite
Association: protein-metabolite associations by manual literature curation
Measurement: association by literature curation

Genes (34):
- APOA1 (apolipoprotein A1)
- APOA4 (apolipoprotein A4)
- APOA5 (apolipoprotein A5)
- APOB (apolipoprotein B)
- APOC3 (apolipoprotein C3)
- APOE (apolipoprotein E)
- CD36 (CD36 molecule (CD36 blood group))
- CEL (carboxyl ester lipase)
- CES1 (carboxylesterase 1)
- CETP (cholesteryl ester transfer protein)
- CPT1A (carnitine palmitoyltransferase 1A)
- CPT1B (carnitine palmitoyltransferase 1B)
- CPT2 (carnitine palmitoyltransferase 2)
- DGAT1 (diacylglycerol O-acyltransferase 1)
- DGAT2 (diacylglycerol O-acyltransferase 2)
- LIPA (lipase A, lysosomal acid type)
- LIPC (lipase C, hepatic type)
- LIPE (lipase E, hormone sensitive type)
- LIPF (lipase F, gastric type)
- LIPG (lipase G, endothelial type)
- LPL (lipoprotein lipase)
- MGLL (monoglyceride lipase)
- MOGAT1 (monoacylglycerol O-acyltransferase 1)
- MOGAT2 (monoacylglycerol O-acyltransferase 2)
- MOGAT3 (monoacylglycerol O-acyltransferase 3)
- MTTP (microsomal triglyceride transfer protein)
- P4HB (prolyl 4-hydroxylase subunit beta)
- PLB1 (phospholipase B1)
- PNLIP (pancreatic lipase)
- PNLIPRP1 (pancreatic lipase related protein 1)
- PNLIPRP2 (pancreatic lipase related protein 2 (gene/pseudogene))
- PNPLA3 (patatin like domain 3, 1-acylglycerol-3-phosphate O-acyltransferase)
- PNPLA4 (patatin like domain 4, phospholipase and triacylglycerol lipase)
- SLC27A1 (solute carrier family 27 member 1)
